Gene list: GOBP_POSITIVE_REGULATION_OF_TERMINATION_OF_DNA_TEMPLATED_TRANSCRIPTION
Species: Mus musculus
Database: MSigDB 2026.2.Mm, GO biological process
Description: positive regulation of termination of DNA-templated transcription
Exact source: GO:0060566

Members (5):
- Ppp1ca (protein phosphatase 1 catalytic subunit alpha)
- Ppp1r10 (protein phosphatase 1, regulatory subunit 10)
- Prr3 (proline-rich polypeptide 3)
- Setx (senataxin)
- Wnk1 (WNK lysine deficient protein kinase 1)
